Organism: Mus musculus
Source: TransmiR v3, ChIP-seq

Level 1: binding at a predicted promoter (44):
mmu-mir-101c, mmu-mir-103-1, mmu-mir-106b, mmu-mir-12180, mmu-mir-12193, mmu-mir-1231, mmu-mir-132, mmu-mir-135b, mmu-mir-185, mmu-mir-1902, mmu-mir-1932, mmu-mir-1946b, mmu-mir-212, mmu-mir-219a-1, mmu-mir-219c, mmu-mir-25, mmu-mir-3057, mmu-mir-3064, mmu-mir-3075, mmu-mir-3081, mmu-mir-3083b, mmu-mir-3092, mmu-mir-339, mmu-mir-3473f, mmu-mir-5104b,
mmu-mir-5106, mmu-mir-5113, mmu-mir-5129, mmu-mir-6374, mmu-mir-6899, mmu-mir-6921, mmu-mir-6922, mmu-mir-6927, mmu-mir-6956, mmu-mir-7005, mmu-mir-7012, mmu-mir-702, mmu-mir-7060, mmu-mir-7235, mmu-mir-7240, mmu-mir-7a-1, mmu-mir-8105, mmu-mir-8120, mmu-mir-93

Level 2: binding at a promoter supported by high-throughput data (94):
- mmu-mir-331
- mmu-mir-7082
- mmu-mir-7225
- mmu-mir-6929
- mmu-mir-340
- mmu-mir-7020
- mmu-mir-9-1
- mmu-mir-6387
- mmu-mir-7654
- mmu-mir-7675
- mmu-mir-450a-2
- mmu-mir-7075
- mmu-mir-6986
- mmu-mir-450a-1
- mmu-mir-6979
- mmu-mir-3535
- mmu-mir-1927
- mmu-mir-3091
- mmu-mir-5046
- mmu-mir-7063
- mmu-let-7c-2
- mmu-mir-1957a
- mmu-mir-423
- mmu-mir-7016
- mmu-mir-9-2
- mmu-mir-1b
- mmu-mir-5134
- mmu-mir-7231
- mmu-mir-7009
- mmu-mir-7115
- mmu-mir-7669
- mmu-mir-6911
- mmu-mir-5114
- mmu-mir-3109
- mmu-mir-153
- mmu-mir-6904
- mmu-mir-6958
- mmu-mir-351
- mmu-mir-3077
- mmu-mir-30d
- mmu-mir-151
- mmu-mir-1190
- mmu-mir-6937
- mmu-mir-350
- mmu-mir-186
- mmu-mir-5128
- mmu-mir-6910
- mmu-mir-3094
- mmu-mir-8097
- mmu-mir-760
- mmu-mir-3093
- mmu-mir-7069
- mmu-mir-7073
- mmu-mir-7651
- mmu-mir-6946
- mmu-mir-6925
- mmu-mir-3087
- mmu-mir-3084-1
- mmu-mir-322
- mmu-mir-1981
- mmu-mir-7053
- mmu-mir-7652
- mmu-mir-450b
- mmu-mir-193a
- mmu-mir-129-1
- mmu-mir-6901
- mmu-mir-7039
- mmu-mir-7024
- mmu-mir-301a
- mmu-mir-324
- mmu-mir-7219
- mmu-mir-3069
- mmu-mir-101a
- mmu-mir-6931
- mmu-mir-5125
- mmu-mir-503
- mmu-mir-326
- mmu-mir-3082
- mmu-mir-6999
- mmu-mir-210
- mmu-mir-6962
- mmu-let-7b
- mmu-mir-7036a
- mmu-mir-6402
- mmu-mir-6965
- mmu-mir-542
- mmu-mir-6769b
- mmu-mir-7041
- mmu-mir-8115
- mmu-mir-687
- mmu-mir-6371
- mmu-mir-148a
- mmu-mir-6955
- mmu-mir-7065

Transcription factor: Npas3 (neuronal PAS domain protein 3)
